Organism: Homo sapiens
Source: ChEA3 tissue library, pancreas
Content: genes co-expressed with the factor in samples of this tissue

Co-expressed genes (300):
CLDN25, AC009541.1, RP11-434H6.2, IGKV1D-37, RP11-498E11.2, DUX4L29, OR4K12P, DUX4L28, TRBV6-4, RP11-411B10.5, IGLC5, RP11-347C12.8, IGKV3D-20, IQCB2P, RP11-925D8.3, IGKV1D-43, KERA, AC114812.10, AGGF1P6, RP11-53M11.5, TRGJ1, TRGJ2, RPSAP59, NUS1P4, TRBV2,
CTD-2353N24.1, RP1-153P14.3, DNMT3L, AC010731.4, AC007228.8, IGKV1-27, RP11-347C12.9, OCSTAMP, IGLV3-16, ERICH4, NLRP9P1, ABC12-47964100C23.1, PTCHD3P2, RP11-367E12.4, OR51K1P, TRBJ1-1, KIR2DS2, IL27, BNIP3P31, RP11-704M14.2, TRBJ2-5, IGLV7-43, RP11-34H11.3, TAFA1, C9orf153,
RPL23AP56, GLYATL1B, PDCL2, TRAV13-1, TRBV10-2, CEACAMP10, CTD-2528L19.4, SOFU1, CAV3, RPL13A, LIPN, RP11-639F1.2, OR4A42P, RP1-152L7.8, RP11-662I13.1, GFRA4, LL22NC03-23C6.15, UBE2D3P4, RPS27P18, KRT72, AJ239318.1, C12orf42, C1DP5, KRTAP16-1, MTND4LP31,
GJE1, LL0XNC01-73E8.1, IGHV1-46, SPINT3, ARPC3P1, RP11-638L3.2, RPL37P21, MS4A6E, TRAV26-1, OR2T2, RP11-111F5.1, RP11-169K19.1, THRSP, RP11-147B8.4, OR4N5, CTB-51E13.1, OR11Q1P, RP11-483E23.7, RP4-785J1.1, RP5-1147A1.1, RP11-678B3.1, RP11-421K23.1, RP11-377K22.2, VN1R66P, HPGDS,
AL139333.1, CCL23, RPL19, HSF5, AC097359.2, UBE2V2P2, RP11-363I22.3, AC079907.1, CSNK1A1L, TCL1A, RP11-76H14.2, RP11-21C4.4, RP11-166B2.9, RP11-680G24.7, RP11-958N24.4, AC009060.2, DEFA4, AC004854.5, SUMO2P2, IGKV1-33, RP1-127B20.4, AC016561.1, IGHV4-31, CCDC42, IGKV2-29,
RP13-52K8.1, PSMD4P1, RP11-109L13.5, AC002366.3, RP1-261G23.4, CIB4, RP11-747H12.1, RPL39P25, BNIP3P34, CCDC197, GCA, NDUFA5P9, RP11-403B2.3, TIFAB, PCP4, BNIP3P18, TCL1B, RP11-491H9.3, DEMA1, IGLV3-27, XCR1, RP13-210D15.4, GLRA4, ARMS2, RP11-108O10.8,
RP11-281O15.7, AC019181.3, RP11-760D2.12, RUBCNL, RFPL4AP6, DNLZ, ACYP2, SYNGR4, RP3-340H11.2, ETDB, CXXC1P1, RP11-44F14.1, EGR4, RPL12, FANCF, GYPB, IGHV3-11, AL358852.1, RP11-204M4.1, RPSAP41, P2RX6P, AP005242.1, CHCT1, RP11-98L5.5, GPR88,
CYTL1, RP11-290I21.2, FTH1P24, TRBV29-1, AC004987.10, FCER1A, TRAPPC5, ARMCX7P, AC069368.3, CMC1, CLEC17A, ATP5F1AP4, TRGV3, AC021106.1, RP11-452J6.2, OR2A42, RP11-614F17.1, SLC22A10, RP11-46H11.2, DYNLL1P1, C18orf32, NUPR2, KRTAP4-2, LSM6, AC005740.3,
ISCU, RPL18A, RP11-420H19.1, POLR3GL, BEND4, RP4-714D9.4, RP11-72I8.2, RP11-307N16.6, IFT20, RPS15, CATSPERQ, LCN10, RPS3AP3, CCL17, SMDT1, ZNF563, SPCS1, CD37, CD72, TRGV4, MMP24OS, SMCO4, RPL28, GADD45GIP1, TACR1,
SURF2, AC009500.2, RPL3, AC016708.2, SLC12A5, RP11-535M15.2, FOXB2, ARIH2OS, KRT10, RPL34, RP11-744H18.1, TRBV12-3, IGHV3-42, GNG5B, HMGN3, POLR2J, CTC-554D6.1, RP3-425P12.4, HAGH, YBEY, A1BG, SDHAF1, NDUFAF3, TRAV29DV5, RP1-69B13.2,
TUSC1, CXCR2, HINT2, ANAPC11, BAG1, RP11-497H16.7, CHCHD5, ABHD14A, RAET1M, ARL16, ZNF285BP, LENG1, ZIK1P1, TRAV38-1, CMTM8, MZT2A, MZT2B, SWSAP1, RP11-59K5.1, KLHL14, RP3-466I7.1, CCDC107, RP11-1252D15.1, COX5B, FDX2,
RPS27, LYSMD2, SAYSD1, USE1, ZBED11, EDF1, GNAT2, SPINK2, SORCS3, RPS19BP1, NDUFAF8, AC104532.2, ATP6V1G1, CHCHD7, SAP18, RP11-1134I14.4, FAM174A, SAGE3P, SPAG16, TMEM53, SEC61B, WASHC3, PKIG, SNCB, PRAMENP

Transcription factor: SIX6 (SIX homeobox 6)
